# Mucocyst

Organism: Homo sapiens
Source: Harmonizome dataset COMPARTMENTS Text-mining Protein Localization Evidence Scores 2025
Set type: cellular component
Association: protein-cellular component associations from automated text-mining of biomedical literature
Measurement: association by text-mining

A small subcellular vesicle, surrounded by a membrane, in the pellicle of ciliate protozoans that discharges a mucus-like secretion. (Gene Ontology, GO_0036000)

Genes (189):
SORT1, VPS8, STX7, RPL29, RAB32, ARHGEF1, NSF, CD302, TPD52, RAB5A, MT1E, CLEC5A, VIPAS39, LY86, TMEM200A, GPR61, RBL1, RAB2A, TEPSIN, TGFBRAP1, RAB22A, STXBP1, TBL1X, SLC30A3, NAPSA,
CHMP2A, VPS39, AP3S2, EIPR1, RAB8A, BORCS8, RAB10, RAB6A, HIGD2A, PIGH, KXD1, INS, AP3S1, NAA80, ADCY10, BORCS7, GPR101, DOP1A, BORCS6, RAB27B, ATP6V1E2, BORCS5, LTK, CFB, ALDH18A1,
STX17, NECTIN4, RAB11A, SDF4, CTSS, PGM5, PLEK2, UNC13D, VPS18, MRM2, KRT86, PLEK, VPS26C, TMC6, BLOC1S3, PGM2, DNAH7, HIGD1A, NIFK, VPS11, MOB4, RSPH6A, FBF1, ABCD2, SLC9A1,
EFHC1, CTSL, ANKRD27, CHPF, SNX18, RASGRF2, SCAF1, CYREN, DYNLL1, ZNF410, TMLHE, FBXO8, PACRG, NBEA, MYRIP, AP3B1, ARHGEF3, RPL21, PI4K2A, BLOC1S6, VPS53, AFG2A, MTUS1, SYTL2, SCGN,
CTSD, FOXK2, RPL7A, CCDC40, PPME1, VPS33A, VPS33B, UNC13B, ALG11, PGM3, KIF13A, ATP6V1E1, NAE1, CCDC39, SERPINE2, SURF4, CYTH2, BLOC1S2, MIA3, PIKFYVE, CRMP1, CCZ1B, CCDC6, SLC25A11, CALML6,
NUP50, CALML4, CALML3, CALML5, IFT57, COX7C, TTC21B, RAB38, UPRT, MLPH, PSMA3, STXBP2, STX11, RASGRF1, PFAS, STX16, AMPH, CALM3, DTX1, RAB34, BLOC1S1, RAB40AL, VPS16, FA2H, CLTCL1,
FEN1, UQCRQ, DTNBP1, ST8SIA4, RPN1, EEF1A2, CD200, COX7A1, FBXL15, CHCHD3, RABGEF1, CPLX1, MYOF, CORO7-PAM16, RAB21, CCL23, GOLPH3, ONECUT2, CDIPT, RABEP1, CLTC, ARL5B, R3HCC1L, NDUFA5, CYB5R3,
LYST, PKM, DNAL1, VPS25, ATP4A, ATP12A, ATAT1, RAB3IP, BACE2, CLINT1, DHFR, EHD3, MPST, MRPL58

Link: http://amigo.geneontology.org/amigo/term/GO:0036000
